Disease: congenital myopathy 10A
Species: Rattus norvegicus
Database: Rat Genome Database disease ontology annotations
Description: A congenital myopathy characterized by proximal and generalized muscle weakness, respiratory difficulties, joint contractures, and scoliosis that has material basis in homozygous or compound heterozygous mutation in MEGF10 on chromosome 5q23.2.
Identifier: DOID:0111333
Synonyms: CMYO10A; CMYP10A; congenital myopathy 10A, severe variant; early-onset myopathy-areflexia-respiratory distress-dysphagia syndrome; EMARDD; MEGF10-related myopathy
Parent terms: is a autosomal recessive disease; is a congenital myopathy; is a Deglutition Disorders; is a Respiration Disorders; is a Abnormal Reflexes
Evidence codes: ISO sequence orthology

Genes annotated directly (1):
- Megf10 (multiple EGF-like domains 10): ISO from OMIM; ISO from ClinVar PMID:16199547
